# Neuralgia

Organism: Mus musculus
Source: Rat Genome Database disease ontology annotations
Evidence codes: EXP inferred from experiment; IDA direct assay; IEP expression pattern; IMP mutant phenotype; ISO sequence orthology

Intense or aching pain that occurs along the course or distribution of a peripheral or cranial nerve.

Genes annotated directly (59):
- Adra2a (adrenergic receptor, alpha 2a): ISO PMID:12946573
- Adra2c (adrenergic receptor, alpha 2c): ISO PMID:12946573
- Ager (advanced glycosylation end product-specific receptor): ISO from CTD PMID:25014009
- Aqp9 (aquaporin 9): ameliorates, ISO PMID:31746418
- Cacna2d1 (calcium channel, voltage-dependent, alpha2/delta subunit 1): ISO from CTD PMID:17442347
- Cd14 (CD14 antigen): ISO PMID:15145554
- Cfl1 (cofilin 1, non-muscle): treatment, ISO PMID:27216618
- Ctss (cathepsin S): ISO PMID:17551020; ISO PMID:18700000
- Ctsz (cathepsin Z): ISO PMID:18700000
- Cxcr2 (C-X-C motif chemokine receptor 2): ISO from CTD PMID:31432094
- Cxcr4 (C-X-C motif chemokine receptor 4): ISO from CTD PMID:17292584
- Cyp17a1 (cytochrome P450, family 17, subfamily a, polypeptide 1): ISO from CTD PMID:17720801
- Drd1 (dopamine receptor D1): ISO PMID:22171983
- Drd2 (dopamine receptor D2): ISO PMID:22171983; ISO PMID:22902996
- Fga (fibrinogen alpha chain): ISO from ClinVar PMID:25741868
- Foxp3 (forkhead box P3): ISO PMID:30858084 | treatment, IDA PMID:30858084
- Gal (galanin and GMAP prepropeptide): ISO from CTD PMID:18400411
- Gch1 (GTP cyclohydrolase 1): treatment, ISO PMID:19922668
- Gfra1 (glial cell line derived neurotrophic factor family receptor alpha 1): ISO from CTD PMID:18400411
- Gja1 (gap junction protein, alpha 1): IMP PMID:22951907
- Grk1 (G protein-coupled receptor kinase 1): ISO from CTD PMID:31432094
- Grk2 (G protein-coupled receptor kinase 2): treatment, ISO PMID:24216329
- Grm5 (glutamate receptor, metabotropic 5): ISO from CTD PMID:19840219
- Hmgb1 (high mobility group box 1): ISO from CTD PMID:25014009
- Hnrnpu (heterogeneous nuclear ribonucleoprotein U): ISO from ClinVar PMID:22678713
- Hsp90aa1 (heat shock protein 90, alpha (cytosolic), class A member 1): treatment, ISO PMID:39395636
- Htr1a (5-hydroxytryptamine (serotonin) receptor 1A): IEP PMID:31045847
- Htr2c (5-hydroxytryptamine (serotonin) receptor 2C): ISO from CTD PMID:28011743
- Il10 (interleukin 10): ISO PMID:16949747 | treatment, ISO PMID:24077211; ISO PMID:25078297; ISO PMID:29084866
- Il10ra (interleukin 10 receptor, alpha): treatment, ISO PMID:29084866
- Il12b (interleukin 12b): ISO from CTD PMID:31432094
- Itgam (integrin alpha M): ISO PMID:15145554
- Kdr (kinase insert domain protein receptor): ISO PMID:20705122
- Mir135a-2 (microRNA 135a-2): EXP from CTD PMID:31432094
- Mir135b (microRNA 135b): ISO from CTD PMID:31432094
- Mir154 (microRNA 154): ISO PMID:31746418
- Mir208a (microRNA 208a): ISO from CTD PMID:31432094
- Mir221 (microRNA 221): treatment, ISO PMID:27059231
- Mir223 (microRNA 223): treatment, ISO PMID:28580822
- Mir344f (microRNA Mir344f): EXP from CTD PMID:31432094
- Mir7688 (microRNA 7688): EXP from CTD PMID:31432094
- Nfatc1 (nuclear factor of activated T cells, cytoplasmic, calcineurin dependent 1): ISO PMID:23386250
- Nfatc4 (nuclear factor of activated T cells, cytoplasmic, calcineurin dependent 4): treatment, ISO PMID:23386250
- Nos1 (nitric oxide synthase 1, neuronal): treatment, ISO PMID:23342771
- Ntrk1 (neurotrophic tyrosine kinase, receptor, type 1): ISO from CTD PMID:18400411
- Oprm1 (opioid receptor, mu 1): ISO from CTD PMID:14718584
- P2ry12 (purinergic receptor P2Y, G-protein coupled 12): ISO PMID:20665560
- Pomc (pro-opiomelanocortin-alpha): treatment, ISO PMID:23624847
- Prkg1 (protein kinase, cGMP-dependent, type I): ISO from CTD PMID:30152261
- Scn10a (sodium channel, voltage-gated, type X, alpha): ISO from CTD PMID:18400411
- Scn9a (sodium channel, voltage-gated, type IX, alpha): ISO from CTD PMID:19557861
- Socs1 (suppressor of cytokine signaling 1): treatment, ISO PMID:27059231
- Spg11 (SPG11, spatacsin vesicle trafficking associated): ISO from ClinVar PMID:17322883
- Src (src proto-oncogene, non-receptor tyrosine kinase): treatment, ISO PMID:33746000
- Tac1 (tachykinin 1): ISO from CTD PMID:18400411
- Tgfb1 (transforming growth factor, beta 1): treatment, ISO PMID:24979268
- Tlr4 (toll-like receptor 4): ISO PMID:15145554
- Tnf (tumor necrosis factor): ISO from CTD PMID:20846523
- Tnfsf8 (tumor necrosis factor (ligand) superfamily, member 8): ISO from CTD PMID:31432094

Further genes annotated to more specific terms (6):
Bloc1s2, Cxcl15, Ntrk2, Scn8a, Septin9, Tnfrsf1b

Identifier: DOID:9005968
Synonyms: atypical neuralgia; Iliohypogastric Nerve Neuralgia; Ilioinguinal Neuralgia; Ilioinguinal Neuralgias; Nerve Pain; Neuralgias
Parent terms: is a peripheral nervous system disease; is a Pain
Child terms with annotated genes: amyotrophic neuralgia (1); Postherpetic Neuralgia (4); Sciatica (2)
